glucan 1,4-alpha-glucosidase activity
Canis lupus familiaris, Gene Ontology annotations

Catalysis of the hydrolysis of terminal (1->4)-linked alpha-D-glucose residues successively from non-reducing ends of the chains with release of beta-D-glucose.

Identifier: GO:0004339
Synonyms: glucoamylase activity
Parent terms: is a alpha-glucosidase activity
Aspect: molecular function
Evidence codes: IEA electronic annotation

Genes annotated directly: enables, IEA (6):
GANAB, GAA, MGAM2, SI, MGAM, GANC
